Gene list: regulation of activated t cell proliferation
Species: Homo sapiens
Database: Harmonizome dataset GO Biological Process Annotations 2015
Description: Any process that modulates the frequency, rate or extent of activated T cell proliferation. (Gene Ontology, GO_0046006)
Link: http://amigo.geneontology.org/amigo/term/GO:0046006
Set type: biological process

Genes (33):
- BTN2A2 (butyrophilin subfamily 2 member A2)
- CASP3 (caspase 3)
- CD24 (CD24 molecule)
- CD274 (CD274 molecule)
- CD86 (CD86 molecule)
- CLC (Charcot-Leyden crystal galectin)
- FADD (Fas associated via death domain)
- FOXP3 (forkhead box P3)
- GPAM (glycerol-3-phosphate acyltransferase, mitochondrial)
- HHLA2 (HHLA2 member of B7 family)
- IDO1 (indoleamine 2,3-dioxygenase 1)
- IGF1 (insulin like growth factor 1)
- IGF2 (insulin like growth factor 2)
- IGFBP2 (insulin like growth factor binding protein 2)
- IL12B (interleukin 12B)
- IL12RB1 (interleukin 12 receptor subunit beta 1)
- IL18 (interleukin 18)
- IL2 (interleukin 2)
- IL23A (interleukin 23 subunit alpha)
- IL23R (interleukin 23 receptor)
- IL2RA (interleukin 2 receptor subunit alpha)
- IL4 (interleukin 4)
- LRRC32 (leucine rich repeat containing 32)
- PDCD1LG2 (programmed cell death 1 ligand 2)
- PRNP (prion protein (Kanno blood group))
- PYCARD (PYD and CARD domain containing)
- RC3H1 (ring finger and CCCH-type domains 1)
- RIPK3 (receptor interacting serine/threonine kinase 3)
- STAT5A (signal transducer and activator of transcription 5A)
- STAT5B (signal transducer and activator of transcription 5B)
- TMIGD2 (transmembrane and immunoglobulin domain containing 2)
- TNFSF4 (TNF superfamily member 4)
- TNFSF9 (TNF superfamily member 9)
